# RASA3

Organism: Homo sapiens
Source: miEAA, miRTarBase mature

microRNAs (2):
- hsa-miR-92a-3p
- hsa-miR-335-5p
